Organism: Homo sapiens
Source: Enrichr library Rummagene transcription factors
Set type: gene sets mined from supplementary tables of open-access papers
Resource: https://rummagene.com/

Genes (79):
CACNA1A, FGFR1, SPOCK2, CBFB, CGNL1, VSTM2L, MAP7D1, EGFL7, YTHDF1, SPEG, CDR2L, BACE2, TBC1D30, ZNF652, PTPRS, RASSF8, KCNIP3, NFASC, NTM, EGLN3, TBC1D24, JUP, SCRT2, NFIC, OLFM1,
DUSP8, STX1B, GBF1, SFRP1, DEXI, AK1, CAMK2B, IFITM10, CIC, MYO18A, NAPEPLD, RASSF4, KCNC3, MEGF8, AXIN2, AGPAT3, AHCYL1, ABLIM1, CNTN2, C2CD2, ZNRF1, CNNM3, DLG2, PDE4A, CUEDC1,
ANKRD9, CABP7, EFR3B, CIT, CSMD2, THY1, SYNDIG1L, ZBTB2, KAZALD1, EPB41L1, SRCIN1, CBX6, INF2, HOPX, NEK6, ACVR1, STARD10, GPR153, ADAM11, SLC6A17, TIMP2, RHOBTB2, INPP5J, MAPK8IP1, ABCB9,
NALF2, SCN1B, ADGRB1, AHNAK2

Gene list: PMC7940623-41467 2021 21725 MOESM11 ESM.xlsx-Extended Data Table 9 regulons-NFIC NFIC
Study: PMC7940623
